GO term: translational termination
Species: Macaca mulatta
Database: Gene Ontology annotations
Description: The process resulting in the release of a polypeptide chain from the ribosome, usually in response to a termination codon (UAA, UAG, or UGA in the universal genetic code).
Identifier: GO:0006415
Synonyms: translation termination; translational complex disassembly
Parent terms: is a protein-containing complex disassembly; part of translation
Child terms with annotated genes: cytoplasmic translational termination (1); mitochondrial translational termination (4)
Aspect: biological process
Evidence codes: IBA biological aspect of ancestor; IEA electronic annotation

Genes annotated directly (4):
- GSPT1 (G1 to S phase transition 1): involved in, IBA; IEA
- A0A5K1VB26: involved in, IBA; IEA
- HEMK1 (HemK methyltransferase family member 1): involved in, IBA
- ABCE1 (ATP binding cassette subfamily E member 1): involved in, IBA; IEA

Genes annotated directly: involved in, IEA (5):
MTRFR, ETF1, MTRF1, MTRF1L, LOC706710

Further genes annotated to more specific terms (1):
MRRF
